# ENDOPLASMIC RETICULUM

Organism: Homo sapiens
Source: Enrichr library COMPARTMENTS Curated 2025
Set type: proteins located in a subcellular compartment
Resource: https://compartments.jensenlab.org/Search

Genes (1000):
AADAC, ABCA4, ABCA8, ABCB6, ABCB9, ABCC12, ABCD1, ABCD4, ABHD12, ACE2, ACER1, ACER3, ACKR4, ACO1, ACSBG1, ACSL1, ACSL3, ACSL4, ACSL5, ADAM17, ADAMTS5, ADAMTS7, ADIPOQ, ADPGK, AGA,
AGMO, AGPAT1, AGPAT3, AGPAT4, AGR3, AHSG, AIFM3, ALDH3A2, ALG11, ALG13, ALKBH1, ALOX5AP, AMBN, AMFR, AMTN, ANKRD44, ANKS4B, ANO7, ANO8, ANO9, ANP32A, AOC3, APBB1, APBB2, APEX1,
APOA1, APOB, APOC1, APOD, APOL1, APOL2, APOO, APP, AQP11, AQP8, ARB2A, ARCN1, AREG, ARHGAP5, ARMC10, ARSA, ARSI, ARSJ, ASB11, ASGR2, ATG101, ATG9A, ATL3, ATP10A, ATP10B,
ATP10D, ATP11A, ATP11B, ATP11C, ATP13A1, ATP1A3, ATP2A1, ATP6AP2, ATP7A, ATP8A1, ATP8B1, AUP1, B3GALT5, B3GLCT, BACE1, BAX, BCL2, BCL2L10, BET1, BNIP1, BNIP3L, BOK, BPIFB2, BRSK2, BSCL2,
BSG, C1QTNF1, C2CD2L, CA4, CALCRL, CAMLG, CAPN2, CASP4, CAV1, CAV3, CCDC47, CCDC78, CCDC88A, CD320, CD4, CD74, CDC50A, CDH2, CDIPT, CDK1, CDK5RAP3, CEMIP, CEPT1, CERKL, CERS2,
CERS3, CERS6, CERT1, CFTR, CGRRF1, CHEK2, CHORDC1, CIDEB, CISD2, CLCC1, CLCN4, CLDN14, CLDN8, CLEC18A, CLEC18B, CLEC18C, CLEC2D, CLN3, CLN5, CLN8, CLPTM1L, CLSTN3, CLU, CNIH1, CNIH2,
CNIH3, COL10A1, COL12A1, COL13A1, COL14A1, COL1A1, COL1A2, COL22A1, COL23A1, COL25A1, COL26A1, COL27A1, COL28A1, COL3A1, COL4A3, COL4A4, COL4A5, COL4A6, COL5A3, COL6A2, COL6A3, COL7A1, COL8A2, COL9A1, COLGALT1,
COPB2, COPE, CP, CPEB4, CPED1, CPQ, CPT1C, CRABP2, CREB3L2, CREB3L3, CREB3L4, CRTAP, CSF1, CSH1, CSH2, CST3, CST7, CTDNEP1, CTSC, CTSF, CXXC1, CYB561D2, CYB5B, CYBC1, CYP19A1,
CYP1A1, CYP1A2, CYP1B1, CYP26A1, CYP26B1, CYP2A13, CYP2A6, CYP2A7, CYP2B6, CYP2C18, CYP2F1, CYP2R1, CYP2S1, CYP2U1, CYP2W1, CYP39A1, CYP3A43, CYP3A5, CYP3A7-CYP3A51P, CYP4A11, CYP4F11, CYP4F2, CYP4F22, CYP4F3, CYP4F8,
CYP4V2, CYP4Z1, CYP51A1, CYP7A1, CYP7B1, CYP8B1, DAG1, DBH, DCSTAMP, DDRGK1, DEGS1, DEGS2, DERL2, DERL3, DGAT2, DHRS1, DHRS4, DHRS7, DHRS7C, DHRS9, DIAPH2, DISP3, DLC1, DLG1, DMPK,
DMTF1, DNAJB12, DNAJB2, DNAJC10, DNAJC16, DNAJC18, DNAJC3, DNASE1L3, DOLK, DPAGT1, DPM2, DPY19L3, DSC3, DTNBP1, DUOX1, DUOX2, DUOXA1, DUOXA2, EBI3, EBPL, ECPAS, EHD4, EI24, EIF2AK3, ELOVL4,
EMC1, EMC10, EMC2, EMC3, EMC4, EMC6, EMC7, ENAM, ENTPD2, ENTPD5, EPHA5, EPHB1, ERAP1, ERC2, ERLEC1, ERP44, ESYT1, ESYT2, ESYT3, EVA1A, EXT2, EXTL3, F9, FADS2, FAM20A,
FAM20C, FAM8A1, FBF1, FBN1, FGB, FGF23, FGFR3, FGFR4, FGG, FITM2, FKBP10, FKBP14, FKBP8, FKRP, FKTN, FLT3, FLVCR2, FMO1, FMO4, FN1, FNDC4, FOLR2, FOS, FOXRED2, FSD2,
FSTL1, FSTL3, FUCA2, FZD9, G6PC1, G6PC3, GALNT1, GANAB, GAS6, GBA1, GCG, GDPD3, GET3, GGCX, GHITM, GHRL, GIGYF2, GIMAP1, GIMAP1-GIMAP5, GJA1, GJD3, GLYATL2, GNAZ, GOLM1, GOLT1A,
GOLT1B, GORASP2, GPAA1, GPAT3, GPAT4, GPC2, GPC3, GPER1, GPR37, GPR85, GPSM1, GPX8, GRAMD1A, GRAMD2A, GRID1, GRIN2A, GRIN2B, GRIN2C, GRIN2D, GRM6, GRN, GSTM2, GUCY2D, HACL2, HADHB,
HAS2, HLA-A, HLA-DQA1, HLA-DRA, HM13, HMGB1, HMGCLL1, HMOX1, HMOX2, HPN, HS1BP3, HSD11B1, HSD11B2, HSD17B2, HSD17B7, HSD3B7, HSP90B1, HSPA13, HSPA1A, HSPA1B, HSPA5, HTN1, HTRA2, HYAL2, HYAL3,
ICMT, IFIT2, IFNGR2, IGFBP1, IGFBP4, IGFBP5, IGFBP7, IKBIP, IL12A, IL12B, IL15RA, IL23A, IL27, IL6, INPP5K, INS, INSIG1, IRAG2, ITGA8, ITPKB, IZUMO1, JMJD8, KCNA1, KCNG3, KCNJ18,
KCNK12, KCNK16, KCNQ1, KCNRG, KDELR3, KDR, KIF1C, KLHL14, KLHL41, KPNB1, KRTCAP2, KSR1, KTN1, LACC1, LAMA4, LAMB1, LARS1, LBR, LCLAT1, LDAF1, LDAH, LGALS1, LIPC, LMAN2L, LMBR1,
LMBR1L, LMBRD1, LMNB2, LOC102724197, LOXL2, LPCAT1, LPCAT3, LPCAT4, LRAT, LRRC25, LRRC59, LRRC8E, LRRK2, LRRTM1, LSG1, LTBP1, LTC4S, LYPLA1, MACO1, MAGEA3, MAP2K1, MAP2K2, MAPK1, MAPK8IP1, MAPKAP1,
MARCHF2, MARCHF5, MATN3, MBLAC2, MBOAT1, MBOAT2, MBOAT4, MBTPS1, MCFD2, MCTP1, MELTF, MEN1, MEPE, MEST, METTL9, MFGE8, MGLL, MGST1, MIA3, MINAR2, MLANA, MLC1, MMGT1, MMP27, MOGAT3,
MPDU1, MPPE1, MRAP, MRPL13, MS4A4A, MSLN, MSRB3, MTDH, MTOR, MUSK, MXRA7, MYC, MYO1D, MYOC, MYORG, MYRF, MZB1, NANOS1, NAT8, NBAS, NBEAL2, NCEH1, NCK2, NCLN, NCOA3,
NCSTN, NENF, NEU4, NHLRC1, NOMO2, NOTCH3, NOTUM, NOX5, NPC1, NR3C2, NRROS, NSG1, NT5C3A, NUCB1, NUS1, OCA2, ORMDL3, OS9, OSBPL3, OSBPL6, OSBPL7, OSBPL8, OST4, OTULINL, P3H1,
P3H2, P3H4, P4HA1, P4HA2, P4HB, PANX1, PANX3, PARK7, PCK1, PCSK6, PCSK9, PCYT1A, PCYT2, PDCD6, PDCL2, PDCL3, PDE2A, PDGFA, PDGFB, PDGFC, PDGFD, PDZD8, PEX16, PEX3, PGAP1,
PGAP2, PGAP3, PGRMC2, PI4K2B, PIEZO1, PIGB, PIGF, PIGH, PIGS, PIGT, PIGU, PIGV, PIGX, PIGY, PINK1, PKM, PLA2G2A, PLA2G4C, PLAAT3, PLAUR, PLCD4, PLD3, PLIN2, PLOD3, PLPP2,
PLPP3, PLPP6, PLPP7, PLSCR2, PNKD, PNLDC1, PNPLA2, PNPLA3, POFUT1, POFUT2, POFUT3, POGLUT1, POMGNT2, PON1, PON3, PORCN, PPIB, PPP1R15A, PRCD, PRKCD, PRKCE, PRKCSH, PRKD2, PROC, PROM1,
PROS1, PROZ, PRSS23, PRSS50, PSEN1, PSENEN, PSMF1, PSMG1, PTDSS2, PTGES, PTGIS, PTN, PTPN2, PUM3, PXDN, PYURF, RAB10, RAB18, RAB1A, RAB1B, RAB6A, RANGRF, RAP1GDS1, RASGRF2, RASGRP1,
RB1CC1, RBMX2, RCAN2, RCE1, RCN1, RCN3, RDH10, RDH11, RDH16, RDH5, REEP6, RETREG1, RETREG3, RFT1, RHBDD1, RHBDF1, RHBDF2, RHOC, RHOG, RIC3, RICTOR, RNASE1, RNASET2, RNF103, RNF115,
RNF125, RNF13, RNF139, RNF144A, RNF183, RNF185, RNF19B, RNF26, RNF41, RNF43, RNFT1, RPE65, RPL10L, RPL27, RPL27A, RPL34, RPL36, RPL36A-HNRNPH2, RPL36AL, RPL4, RPN1, RPN2, RPS23, RPS26, RPS27A,
RPS28, RPS29, RPS3, RPS3A, RPS8, RSAD2, RSL24D1, RTN1, RTN4, RTN4R, S100A1, S100A7, SAR1B, SAYSD1, SC5D, SCAP, SCARA3, SCARB2, SCD5, SCG2, SCG3, SCN5A, SDC2, SDF2, SDF2L1,
SDR16C5, SEC11C, SEC13, SEC14L2, SEC16A, SEC16B, SEC22A, SEC22C, SEC23A, SEC31A, SELENOF, SELENOK, SELENON, SELENOS, SERAC1, SERPIND1, SERPING1, SET, SFTPC, SGK1, SHH, SIGMAR1, SIK2, SIL1, SIRT6,
SLC10A7, SLC16A11, SLC17A3, SLC18A1, SLC22A13, SLC22A5, SLC26A11, SLC26A9, SLC27A2, SLC27A4, SLC27A5, SLC30A1, SLC30A5, SLC30A9, SLC33A1, SLC35B1, SLC35D1, SLC35D3, SLC35G1, SLC36A1, SLC36A2, SLC37A1, SLC37A2, SLC37A3, SLC37A4,
SLC39A13, SLC51A, SLC6A4, SLC9A7, SMIM14, SMIM30, SMPD4, SND1, SNX10, SOAT2, SORL1, SPAST, SPHK2, SPINK5, SPON1, SPPL2A, SPPL2B, SPPL2C, SPPL3, SPTLC2, SPTLC3, SPTSSA, SRD5A1, SRD5A2, SRD5A3,
SREBF1, SRI, SRP68, SRP72, SRP9, SRXN1, SSR2, SSR4, STAU2, STBD1, STC2, STIM1, STIM2, STIMATE, STING1, STOM, STS, STT3A, STT3B, STUB1, STX18, STX5, STX8, SULF1, SULF2,
SUMF1, SVIP, SYNE2, TAB1, TBC1D20, TBL2, TBXAS1, TECR, TECRL, TF, TFG, TGOLN2, THADA, THBS4, THY1, TIMM50, TIMP1, TIRAP, TLR3, TLR8, TM4SF20, TM6SF2, TMBIM4, TMBIM6, TMC6,
TMC8, TMCC1, TMCC2, TMCC3, TMED1, TMED10, TMED3, TMED7-TICAM2, TMED9, TMEM100, TMEM109, TMEM117, TMEM120A, TMEM129, TMEM147, TMEM14A, TMEM151A, TMEM170A, TMEM174, TMEM178A, TMEM203, TMEM208, TMEM214, TMEM230, TMEM238L,
TMEM260, TMEM33, TMEM35A, TMEM38A, TMEM39A, TMEM39B, TMEM41B, TMEM67, TMEM68, TMEM86A, TMEM86B, TMEM94, TMEM97, TMEM98, TMT1A, TMTC2, TMTC3, TMTC4, TMX1, TMX2, TMX4, TNNC1, TOR1A, TOR1B, TOR2A,
TOR3A, TPD52, TPST2, TPTE2, TREX1, TRIM13, TRIM26, TRIM59, TRPM1, TRPM4, TSPAN32, TSPAN5, TTF2, TUNAR, TUSC3, TXNDC16, TYRO3, UBA5, UBA52, UBAC2, UBB, UBC, UBE2G2, UBE2Z, UBQLN1,
UBXN1, UBXN2A, UBXN4, UBXN7, UFD1, UFSP2, UGT1A1, UGT1A10, UGT1A6, UGT1A9, UGT2B15, UGT2B17, UGT2B28, UGT2B7, UGT3A1, UGT8, ULK1, UNC93B1, USP17L2, USP19, USP25, UTP15, UVRAG, VAPA, VAPB,
VASH1, VCAM1, VCAN, VCPIP1, VDAC2, VHL, VKORC1, VMA12, VMA22, VPS13A, VPS13C, VTN, VWF, WDR83OS, WFS1, WLS, WNT1, WNT3, WNT3A, WNT4, WNT5A, WNT5B, WNT6, WNT7A, WNT7B,
XBP1, XK, XXYLT1, YIPF4, YIPF5, YKT6, YTHDC2, YWHAE, ZDHHC1, ZDHHC11, ZDHHC12, ZDHHC13, ZDHHC14, ZDHHC19, ZDHHC2, ZDHHC22, ZDHHC4, ZDHHC6, ZDHHC9, ZFAND2B, ZFYVE27, ZNF547, ZNRF4, ZP2, ZW10
